# PDX1 (pancreatic and duodenal homeobox 1)

Organism: Homo sapiens
Source: ChEA3 tissue library, upper GI
Content: genes co-expressed with the factor in samples of this tissue

Co-expressed genes (300):
MEP1A, DMBT1, SI, ENPP7, MUC3A, BTNL3, NKX6-3, CDHR5, CLDN2, APOA4, CLCA1, ISX, ACE2, APOC3, GIP, CDH17, MOGAT2, OTC, MUC13, RBP2, ANPEP, MTTP, SLC6A19, ALDOB, SOAT2,
KCNK16, ERICH4, GPA33, APOA1, MYO1A, TMEM82, GJB1, KIF12, CLIC5, AQP10, PLA2G12B, SLC15A1, DDC, AQP12B, INS, FABP1, NR1I2, SLC2A2, UNC5CL, MAMDC4, HNF4A, SLC5A9, ALPI, CLRN3, UGT2A3,
VIL1, NHERF4, AOC1, CFI, NR1H4, CHGA, APOBEC1, LCT, MGAM2, UNC93A, SLC39A5, CDHR2, TSPAN8, CFTR, CPS1, GOLM1, P2RX1, HMX3, ADRA2A, ANXA13, NOTUM, MISP, PBLD, AQP12A, MUC17,
ADAMDEC1, SPANXN3, FEV, RP11-407N17.3, FZD5, CTD-2537I9.19, MTND4P20, CGN, KEL, HKDC1, ONECUT2, FCAMR, MLN, GUCA2B, MYO15B, ABCG8, EPS8L3, DHRS11, HABP2, ACE, ADGRG7, MYO7B, ADGRA2, SLC7A7, MELTF,
LDHAP3, C2orf72, CD68, OAT, COL27A1, AC234582.2, TRIM31, TM4SF20, CTSA, SLC5A1, VIPR1, CTSE, SLC28A1, SEMA4G, WDR6, ACTBP6, USH1C, CREB3L3, ANXA4, LENG8, ADH1C, PRR15L, ACTG2, LDHAP7, NPC1L1,
PKLR, SMYD1, SLC44A4, LYZ, TBC1D3K, GDA, CEL, CTD-2545G14.7, HNRNPA1P65, CEACAM5, CDX2, OTOF, TNFRSF14, HLA-DRB7, SMPD3, CYP2S1, SRRM2, FOXP4, C1orf115, HNF4G, IGSF9, TMEM207, HPN, MTMR11, SULT1C2,
GATM, TBC1D3C, HEPH, IL22RA1, CICP8, C11orf86, PI4KAP1, SST, MYH14, FRAS1, ITLN1, VILL, HPGD, EPCAM, C20orf202, SFXN3, PLEKHH1, CLDN4, LGR5, RUSF1, OLFM4, CCL24, CCL25, LGALS4, GGT4P,
LASP1, GATA4, KRT28, EEF2, DGAT1, RPS16P9, TRIM40, EEF1G, CHP2, CYP2W1, ATRN, MYO7A, MKRN4P, REEP6, PBX2, RP4-669L17.8, LMTK1, UGT2B17, GNS, BTNL8, SELENOP, GUCY2C, MUC5AC, CASR, RP1-241P17.4,
COL11A2, PLAGL2, EMID1, RNF128, GPR142, ACSL5, TMEM63A, PNCK, TPP1, HNF1A, AC234582.1, MEIS3P2, CLU, PPIAP22, CTDSP1, LSR, RPL3P2, ATP2A3, RPS2P5, RP11-40A7.2, ERBB2, ERGIC1, JUN, GPD1, MYLKP1,
RPS17P8, GGTLC5P, TM4SF5, APP, RP11-259G18.2, PFKL, TPD52, DDAH1, ERAP1, MT-CO1, RHOXF1, PVR, ITM2C, GPR119, PTPRF, HMGCS2, GPR35, CYP2C18, SLC35D3, SNRNP70, NYNRIN, SFRP5, SLC39A14, GIPC2, C8G,
MLLT6, STAT6, RP11-1070B7.2, EEF1A1P29, GPR31, ALDH18A1, MMP15, PSD, ATN1, AMN, PCDHA8, CDX1, B3GNT3, CD164, REN, PRODH, DOK4, RETSAT, PRKG2, HID1, ATP9A, CTNNB1, TEP1, PLD1, SRC,
KRT19P1, TMC4, APH1A, CALM3, PIK3C2B, PRRC2A, SORL1, BAIAP2L2, EEF1GP1, CCNL2, ENTPD6, GPS2P1, SLC4A4, TTYH3, ENTPD5, TUBAL3, ACVR1C, MT-ND5, OTOP3, GBP3, ADCY6, NHSL3, ATP7B, RP11-446H18.1, ZMIZ2
